Organism: Homo sapiens
Source: Harmonizome dataset CTD Gene-Chemical Interactions
Set type: chemical
Association: gene-chemical associations by manual literature curation
Measurement: association by literature curation

Genes (28):
ALOX5, CYSLTR2, AMBP, ABCA8, MMP9, NOS2, EDN1, MUC5AC, GGT5, SYK, PTGS1, ALOX5AP, CLEC7A, ABCC1, ABCC6, HMOX1, SELP, MAPK1, IL5, ABCC2, IL13, LTC4S, PLA2G5, MGST1, RALBP1,
CYSLTR1, GPR17, MAPK3

Gene set: Leukotriene C4
A leukotriene that contains cysteine in their structure. (Chemical Entities of Biological Interest Ontology, CHEBI_16978)
Link: http://ctdbase.org/detail.go?type=chem&acc=D017997
